Organism: Homo sapiens
Source: Harmonizome dataset GO Biological Process Annotations 2023
Set type: biological process
Association: gene-biological process associations from curated gene annotations
Measurement: association by literature curation

Genes (60):
SPAAR, CD24, TNN, BAG6, WDR5, ING5, DUSP6, BRD1, TDG, TFPT, YY1, TADA2A, ALOX15B, INSR, CCSAP, PTN, INO80C, MBIP, GFI1B, HPSE, CDK1, KAT2B, INO80, GATA3, SCX,
ACTR5, INO80D, TRIP12, KAT6A, ZZZ3, KAT6B, MEAF6, BRPF1, RUVBL2, DHX36, MCRS1, EHMT1, RACGAP1, RAB14, INO80E, GBX1, UCHL5, NFRKB, INO80B, BLTP1, ACTR8, BRPF3, MYSM1, DR1, TADA3,
YEATS2, ACTL6A, GBX2, KAT2A, KAT14, OAS2, RUVBL1, SOX17, SGF29, NIPBL

Set: regulation of multicellular organismal development
Any process that modulates the frequency, rate or extent of multicellular organismal development. (Gene Ontology, GO_2000026)
Link: http://amigo.geneontology.org/amigo/term/GO_2000026
